# regulation of chromosome organization (GO:0033044)

Organism: Mus musculus
Source: miEAA, GO Annotations indirect mature

microRNAs (14):
- mmu-miR-377-3p
- mmu-miR-223-3p
- mmu-miR-340-5p
- mmu-miR-425-5p
- mmu-miR-17-5p
- mmu-miR-342-3p
- mmu-miR-29c-3p
- mmu-miR-495-3p
- mmu-miR-3965
- mmu-miR-5106
- mmu-miR-190a-5p
- mmu-miR-21a-5p
- mmu-miR-1192
- mmu-miR-503-5p
